PIPERACETAZINE
Homo sapiens, Probes & Drugs

Targets (24):
- ADRA1A (adrenoceptor alpha 1A): biochemical pActivity 6.75; cellular pActivity 6.85
- ADRA2B (adrenoceptor alpha 2B): biochemical pActivity 7.17
- ADRA2C (adrenoceptor alpha 2C): biochemical pActivity 6.43
- ADRB2 (adrenoceptor beta 2): biochemical pActivity 4.66
- CHRM1 (cholinergic receptor muscarinic 1): biochemical pActivity 5.1
- CHRM2 (cholinergic receptor muscarinic 2): cellular pActivity 4.62
- CHRM3 (cholinergic receptor muscarinic 3): biochemical pActivity 5.02
- CYP1A2 (cytochrome P450 family 1 subfamily A member 2): biochemical pActivity 5.2
- CYP2D6 (cytochrome P450 family 2 subfamily D member 6 (gene/pseudogene)): biochemical pActivity 6.7
- DRD2 (dopamine receptor D2): modulator, antagonist; biochemical pActivity 7.89; drug target
- DRD3 (dopamine receptor D3): biochemical pActivity 7.77
- HDAC6 (histone deacetylase 6): biochemical pActivity 5.66
- HRH1 (histamine receptor H1): biochemical pActivity 7.47
- HTR1A (5-hydroxytryptamine receptor 1A): biochemical pActivity 7.38; cellular pActivity 7.37
- HTR2A (5-hydroxytryptamine receptor 2A): biochemical pActivity 7.92; cellular pActivity 6.52
- HTR2B (5-hydroxytryptamine receptor 2B): cellular pActivity 5.33
- HTR2C (5-hydroxytryptamine receptor 2C): biochemical pActivity 4.96
- KCNH2 (potassium voltage-gated channel subfamily H member 2): biochemical pActivity 6.3
- KMT2A (lysine methyltransferase 2A): biochemical pActivity 4.6
- MEN1 (menin 1): biochemical pActivity 4.6
- OPRK1 (opioid receptor kappa 1): biochemical pActivity 5.4
- SLC6A2 (solute carrier family 6 member 2): biochemical pActivity 5.75
- SLC6A3 (solute carrier family 6 member 3): biochemical pActivity 5.12
- SLC6A4 (solute carrier family 6 member 4): biochemical pActivity 5.89
